Organism: Homo sapiens
Source: Harmonizome dataset TargetScan Predicted Conserved microRNA Targets
Set type: microRNA
Association: target gene-microRNA associations predicted using conserved miRNA seed sequences
Measurement: association by computational motif search

Genes (217):
POP1, TRIP12, RGS7BP, FYN, PRDM5, PPP5D1P, GABRP, SPICE1, MTFR1, CUX2, BRCA1, PLPP6, KANSL2, MAP3K12, ACOT13, NIT1, GPR3, TYW3, MEAF6, SATL1, MAPK10, ZNF287, BCAT2, PROCR, CNOT4,
FXR1, SYTL5, ERAP1, SUMO3, IGSF1, PALM2AKAP2, RGS4, ATP6V0A2, TSC22D3, THOC5, GLG1, DOCK8-AS1, TOR1AIP2, INHBC, CCL4, IGF2, ZNF345, NRF1, CHFR, CPLANE1, PAX4, GNAI2, NEU3, NDFIP1, IL10,
SLC35E1, C21orf91, COQ9, NF1, COL23A1, IL33, FAM216B, PDE5A, CBL, NLK, CCDC178, BCL2L15, WDFY2, MBD1, INTS4, TRIO, DGKI, TIFA, SLC22A23, FBXO21, SEPTIN11, BNC2, MARK2, SF3A1, MAN1A2,
NUP153, CAST, COPS3, LMO3, BLTP3A, YY1, DNAAF9, SLC22A5, GANAB, RPS6KA3, MEGF11, ACVR2B, PRM2, P2RX7, ONECUT1, NSG2, FNDC4, LINC03042, IL1R1, PAPOLG, MARCHF4, APBB2, SERPINF2, ATAD2B, COX14,
MYNN, SLC6A15, RAB3GAP1, ZC3H4, MTMR14, FYCO1, SLC18A1, NEUROG2, VPS52, AGFG2, TTYH2, MAPK1IP1L, LEPROT, MTCP1, SASS6, SYT7, CDIN1, TNN, ARHGAP24, MYO5A, UBE2L6, EFR3B, REEP6, DGKG, EFR3A,
DPYSL2, DNAJC5, RUSC1, GNG3, SLC38A12, FAM222B, LDLRAD4, SOX5, ABCA4, RIMS4, HVCN1, DCAF7, F11R, IGF2BP2, SLC8A1, IER5L, YBX2, CCSER2, SURF4, SREK1IP1, SHANK3, SLC16A2, RAB4B, ZFYVE1, KDM5C,
INO80, TRDN, MAVS, SLC35H1, PPP1CB, KCTD11, MAPK1, SMG1, KANSL1, DHCR24, MAPK9, HIPK2, KY, CSGALNACT2, PPIL6, PCBP2, ELFN2, NCBP3, WASF2, TAOK1, NUFIP2, RTKN2, PEAK1, ZDHHC18, SPRY3,
FZD1, SMAD2, AQP1, GRIP2, GNAT1, HEMK1, MMP11, NAA50, NLN, AGPAT3, RAP2B, ELAVL2, INO80D, E2F3, IGLON5, SYNGAP1, TAB3, C1orf198, KLF6, MRPL43, SNX1, FLNA, PRRC2B, NDST1, MARK4,
GATC, SH2B3, ZBTB47, FBXO33, RNF169, RAB22A, TENT5C, PPP1R16B, SMAD5, SLC24A2, PTGIS, LOC100130705, PPP1R3B, LINC02898, SYT2, TRABD2B, KSR2

Gene list: hsa-miR-125a-3p
Link: http://www.targetscan.org/cgi-bin/targetscan/vert_70/targetscan.cgi?mirg=hsa-miR-125a-3p
